# zinc efflux transmembrane transporter activity

Organism: Xenopus tropicalis
Source: Gene Ontology annotations
Aspect: molecular function
Evidence codes: ISS sequence or structural similarity

Enables the transfer of a zinc ion or zinc ions from the inside of the cell to the outside of the cell across a membrane.

Genes annotated directly (1):
- slc39a9 (solute carrier family 39 member 9): enables, ISS

Identifier: GO:0022883
Synonyms: zinc efflux permease activity
Parent terms: is a zinc ion transmembrane transporter activity; is a monoatomic cation efflux transmembrane transporter activity
